microRNA set: XRCC3
Species: Homo sapiens
Database: miEAA, NPInter mature

microRNAs (15):
hsa-miR-328-3p hsa-miR-331-3p hsa-miR-184 hsa-miR-1972 hsa-miR-193b-3p hsa-miR-127-3p hsa-miR-497-3p hsa-miR-424-5p hsa-miR-503-3p hsa-miR-892a hsa-miR-195-3p hsa-miR-16-1-3p hsa-miR-619-3p hsa-miR-15b-5p hsa-miR-103a-2-5p
